# tropomyosin binding

Organism: Homo sapiens
Source: Harmonizome dataset GO Molecular Function Annotations 2023
Set type: molecular function
Association: gene-molecular function associations from curated gene annotations
Measurement: association by literature curation

Interacting selectively and non-covalently with tropomyosin, a protein associated with actin filaments both in cytoplasm and, in association with troponin, in the thin filament of striated muscle. (Gene Ontology, GO_0005523)

Genes (9):
- TNNT2 (troponin T2, cardiac type)
- TNNT1 (troponin T1, slow skeletal type)
- PYCARD (PYD and CARD domain containing)
- LMOD3 (leiomodin 3)
- CALD1 (caldesmon 1)
- TNNT3 (troponin T3, fast skeletal type)
- NEBL (nebulette)
- LMOD2 (leiomodin 2)
- S100A6 (S100 calcium binding protein A6)

Link: http://amigo.geneontology.org/amigo/term/GO:0005523
